# regulation of slow-twitch skeletal muscle fiber contraction

Organism: Canis lupus familiaris
Source: Gene Ontology annotations
Aspect: biological process
Evidence codes: IEA electronic annotation

Any process that modulates the frequency, rate or extent of slow-twitch skeletal muscle contraction.

Genes annotated directly (1):
- STRIT1 (small transmembrane regulator of ion transport 1): involved in, IEA

Identifier: GO:0031449
Synonyms: regulation of slow-twitch skeletal muscle contraction
Parent terms: is a regulation of twitch skeletal muscle contraction
Regulates: regulates slow-twitch skeletal muscle fiber contraction
